# negative regulation of cholesterol metabolic process

Organism: Rattus norvegicus
Source: Gene Ontology annotations
Aspect: biological process
Evidence codes: ISO sequence orthology

Any process that decreases the rate, frequency, or extent of cholesterol metabolism, the chemical reactions and pathways involving cholesterol, cholest-5-en-3 beta-ol, the principal sterol of vertebrates and the precursor of many steroids, including bile acids and steroid hormones.

Genes annotated directly (3):
- Ch25h (cholesterol 25-hydroxylase): involved in, ISO
- Mir27a (microRNA 27a): involved in, ISO
- Mir27b (microRNA 27b): involved in, ISO

Further genes annotated to more specific terms (15):
- Apoe (apolipoprotein E)
- Chlsn (cholesin)
- Erlin1 (ER lipid raft associated 1)
- Erlin2 (ER lipid raft associated 2)
- Idi2 (isopentenyl-diphosphate delta isomerase 2)
- Idi2-ps1 (isopentenyl-diphosphate delta isomerase 2, pseudogene 1)
- Insig1 (insulin induced gene 1)
- LOC134482631 (isopentenyl-diphosphate delta-isomerase 2-like)
- LOC134482634 (isopentenyl-diphosphate delta-isomerase 2-like)
- LOC134482635 (isopentenyl-diphosphate delta-isomerase 2-like)
- LOC134484812 (isopentenyl-diphosphate delta-isomerase 2-like)
- Marchf6 (membrane associated ring-CH-type finger 6)
- Mir185 (microRNA 185)
- Mir342 (microRNA 342)
- Mir98 (microRNA 98)

Identifier: GO:0090206
Parent terms: is a negative regulation of steroid metabolic process; is a negative regulation of small molecule metabolic process; is a regulation of cholesterol metabolic process
Regulates: negatively regulates cholesterol metabolic process
Child terms with annotated genes: negative regulation of cholesterol biosynthetic process (15)
